Organism: Homo sapiens
Source: CellMarker 2.0
Tissue: Brain
Condition: normal

Marker genes (37):
- CCR2 (C-C motif chemokine receptor 2): experiment (PMID 32702313)
- CCR4 (C-C motif chemokine receptor 4): experiment (PMID 32702313)
- CCR7 (C-C motif chemokine receptor 7): experiment (PMID 32702313, 33547226)
- CD160 (CD160 molecule): experiment (PMID 34853891)
- CD250: experiment (PMID 33592174)
- CD28 (CD28 molecule): experiment (PMID 32702313)
- CD3: experiment (PMID 18825001, 29618649, 32577755, 33547226)
- CD3D (CD3 delta subunit of T-cell receptor complex): experiment (PMID 32961131, 33592174)
- CD3E (CD3 epsilon subunit of T-cell receptor complex): experiment (PMID 33592174)
- CD3G (CD3 gamma subunit of T-cell receptor complex): experiment (PMID 33592174)
- CD4 (CD4 molecule): experiment (PMID 33592174)
- CD45RA: experiment (PMID 32702313, 33547226)
- CD5 (CD5 molecule): experiment (PMID 33592174)
- CD69 (CD69 molecule): experiment (PMID 32702313, 32961131, 34853891)
- CD7 (CD7 molecule): experiment (PMID 32961131)
- CD79A (CD79a molecule): experiment (PMID 32961131)
- CD8A (CD8 subunit alpha): experiment (PMID 33592174)
- CTLA4 (cytotoxic T-lymphocyte associated protein 4): reported as CTLA-4; experiment (PMID 32702313, 33547226)
- CXCR3 (C-X-C motif chemokine receptor 3): experiment (PMID 32702313)
- CXCR5 (C-X-C motif chemokine receptor 5): experiment (PMID 32702313)
- FAS (Fas cell surface death receptor): reported as CD95; experiment (PMID 32702313)
- FOXP3 (forkhead box P3): experiment (PMID 33592174)
- HAVCR2 (hepatitis A virus cellular receptor 2): reported as TIM3; experiment (PMID 33547226)
- HLA-DR: experiment (PMID 32702313)
- ICOS (inducible T cell costimulator): experiment (PMID 32702313)
- IL2RA (interleukin 2 receptor subunit alpha): reported as CD25; experiment (PMID 32702313)
- IL2RG (interleukin 2 receptor subunit gamma): experiment (PMID 32961131)
- IL7R (interleukin 7 receptor): experiment (PMID 33592174)
- L5P1: experiment (PMID 32961131)
- LAG3 (lymphocyte activating 3): experiment (PMID 33547226)
- MKI67 (marker of proliferation Ki-67): experiment (PMID 32702313)
- PDCD1 (programmed cell death 1): reported as PD-1; experiment (PMID 32702313, 33547226)
- PECAM1 (platelet and endothelial cell adhesion molecule 1): reported as CD31; experiment (PMID 32702313)
- PTPRC (protein tyrosine phosphatase receptor type C): reported as CD45; experiment (PMID 32961131, 33547226)
- RORγT: experiment (PMID 32702313)
- RUNX3 (RUNX family transcription factor 3): experiment (PMID 32961131)
- SLC4A1 (solute carrier family 4 member 1 (Diego blood group)): reported as CD233; experiment (PMID 31332390)

Cell type: T cell, Brain
Cell Ontology: CL:0000084
Papers: Evidence of inflammatory cell involvement in brain arteriovenous malformations. Neurosurgery 2008 (PMID 18825001) | Brain large artery lymphocytic inflammation and Human Immunodeficiency Virus-related brain arterial remodeling. Journal of virology 2018 (PMID 29618649) | A case report of clonal EBV-like memory CD4 + T cell activation in fatal checkpoint inhibitor-induced encephalitis. Nature medicine 2019 (PMID 31332390) | Molecular signature of slowly expanding lesions in progressive multiple sclerosis. Brain : a journal of neurology 2020 (PMID 32577755) | Microglia Require CD4 T Cells to Complete the Fetal-to-Adult Transition. Cell 2020 (PMID 32702313) | Single-Cell Analyses Identify Brain Mural Cells Expressing CD19 as Potential Off-Tumor Targets for CAR-T Immunotherapies. Cell 2020 (PMID 32961131) | Modifications to the Framework Regions Eliminate Chimeric Antigen Receptor Tonic Signaling. Cancer immunology research 2021 (PMID 33547226) | Inhibitory CD161 receptor identified in glioma-infiltrating T cells by single-cell analysis. Cell 2021 (PMID 33592174)
